microRNA set: CGUGUCU
Species: Sus scrofa
Database: miEAA, miRBase Seed family mature

microRNAs (1):
ssc-miR-187
